# CSDE1

Organism: Homo sapiens
Source: Harmonizome dataset Pathway Commons Protein-Protein Interactions
Set type: interacting protein
Association: protein-protein associations from low-throughput or high-throughput protein-protein interaction data
Measurement: association by data aggregation

cold shock domain containing E1, RNA-binding.  (NCBI Entrez Gene Database, 7812)

Genes (1076):
NELFE, ALYREF, NUDT21, COPG2, PRPF3, NARS2, LRRC8C, IGF2BP1, SCFD2, SCAF4, DDX55, SLTM, XPO1, EIF4A1, LARS1, PRKAB1, CARS1, DDX50, KHSRP, PPP1R10, ILF3, PPP2CB, NMT1, TRMT61A, PLS3,
PPP1CC, MTHFD1, AHCY, RPL23, PABPC4, RPS13, PSMC4, PSMD6, HNRNPU, SART1, ZMPSTE24, DAZAP1, PARN, PSMD7, RPSA, TBL2, CAND1, PNKP, AUH, EXOSC4, MTFMT, DDX6, CARD9, MTA2, CLPB,
HS2ST1, TUBB, MTREX, GAR1, SFPQ, SLC3A2, ZC3H14, CTPS1, EML4, DUS3L, ENO1, MRPL12, COL17A1, RPS11, PBXIP1, CNBP, XRCC6, PYCR3, CAPRIN1, RPL22, ACTG1, KTN1, FHOD1, SMURF2, CAMSAP3,
NUFIP2, SEC23B, PNN, CPSF1, ATP5PO, SQOR, LARP1B, CFAP410, GNAO1, PPP1CA, MRPS18C, SART3, HSP90AB2P, RPS4X, NOA1, RPS6KA1, FGFBP1, FASN, POLR2E, H4C6, ESF1, RASAL3, RPS18, SLC25A3, STAU1,
LAD1, PHF5A, IMP3, EIF4B, HMGB2, HNRNPA3, CCT4, E2F4, ATP1A2, PTCD3, DHCR24, FAM120A, HMGB3, TIMM50, ZC3H4, PATL1, HSPA8, TRMT6, MAP1S, DDX3X, CUL4B, MGME1, TRA2B, HNRNPA0, COPG1,
NELFA, HNRNPUL2, DTYMK, RXRB, XRCC4, ACTN2, GNAI2, ACTG2, MRPS2, NOP9, TRIP13, FEN1, CDC37, DCXR, HNRNPC, DNAJA1, CHERP, RBM14, RPS15A, LRPPRC, DHX37, EHHADH, EXOSC5, LSM1, BUD31,
CDK2AP1, SCAMP3, IFI16, PRPF31, HADHA, ZC3HAV1, GTF2E1, SRSF2, ATP1A1, CYRIB, QARS, LIG3, ASF1A, NEK9, STXBP2, RBBP4, SRRT, SPATS2L, ZC3H11A, PEG10, PRP4K, INTS3, PLK1, GARS1, SREK1,
ATP2B3, NRF1, EEF2, PKP3, OPLAH, LSM3, MRPS31, KCTD12, RPL7A, TUBAL3, AP2A1, RPLP2, TNPO2, XRCC1, NOLC1, HARS1, STRAP, EIF3B, POLDIP3, POP4, ATP5F1C, DDX27, RBM42, EIF4H, SDHA,
GNAL, CCT7, SDAD1, MSH6, PRKCI, MRPL40, ATP6V1A, NONO, GEMIN5, RARS1, DOCK8, CELF2, RPS6, HNRNPH2, MAX, HSP90B1, CCDC86, PUS7, DCTN2, CCT3, SSB, RPS2, TJP1, ATG7, FKBP8,
RPL38, PCBP1, TRIM25, EIF3E, AGBL1, PPA2, P4HB, NFATC2IP, UBE3C, MCM2, CNOT3, ZC2HC1A, PPIL4, RPS27, ATP4A, ATP2B4, SLC7A5, SRSF1, EIF3F, DDB1, TUBB3, POP5, UBE2I, XAB2, WWOX,
PSMC5, RPS10, FIP1L1, PAK2, PPP1R12A, VARS1, DDX42, ISY1, RPL27, CLGN, ACTN1, ABT1, UBA52, PSMD12, RPS19BP1, MICU1, NAA38, NUSAP1, GNAI3, SLC25A13, DHX8, EPB41L1, NSRP1, TFAM, U2AF1,
POLR3D, MARCKSL1, NCK1, HSP90AA4P, AGPAT5, SRPRB, ATP1A3, NCKAP1L, NELFCD, POLR3C, RPS6KA2, TARS2, RAVER1, PPT1, GMPPB, MCM4, EPRS1, SMARCAL1, TCP1, TAF1, ERGIC3, UTP14A, MTDH, FASTKD2, GALK1,
COPA, HSPD1, UBA7, SND1, GNA12, CAMK2D, ERLIN2, XPO4, TSLIG3B, TIAL1, RBM15, ZCCHC3, PUS1, RNASEH1, STT3A, SSBP1, PLS1, OGDHL, RPS8, ACOT8, SLIRP, YBX1, FUS, EXOSC9, RPL18,
DDX1, SIRT7, PRMT1, RFC2, MRM1, AQR, PSMC3, SSRP1, APEH, DDX5, RPS23, DPYSL2, NIBAN1, SEPTIN7, AIFM1, RPS12, LPCAT2, ATAD1, MYH9, BYSL, ATAD3C, FUBP1, SERPINB8, RPL8, RTCA,
SEC31B, ATP5F1B, TUBA1C, TRMT2A, CDKN2AIP, PLOD3, LSM12, MAP4K4, GMPS, RFC4, ZCCHC8, KCNAB1, ZC3H15, CUL1, ZRANB2, ATP5PD, LSM4, LANCL1, PDIA6, RFC5, CAMK2G, LUC7L2, PES1, ADD3, BUD23,
VARS2, FCF1, PRPF6, RPS7, RPP38, PRR4, APEX1, CWF19L1, EXOC5, GRB7, METTL1, SUPT4H1, ATP2B2, MRPS9, HNRNPH1, EIF2AK2, SERBP1, CLTC, MATR3, HSP90AA1, CSTF2, CTPS2, ERLIN1, CHLSN, HSCB,
WASHC5, POLR2B, DNM3, PAICS, PDE3A, COPS5, USP10, DYNC1LI2, KARS1, U2SURP, CHI3L1, RPL36A, ALDH18A1, DDX39B, CWF19L2, DDX56, RPS28, ARRB1, AKAP1, PABPN1, FAR1, SCCPDH, TMEM109, NSUN2, CKAP4,
RPS29, HNRNPF, LIN7C, HEXIM2, MDM2, MED1, PRKACA, MRPL48, SNRNP70, HNRNPDL, EIF3H, SYNE1, EIF3L, YBX3, HEATR3, PSMD14, WDR77, YTHDF1, FARP1, ATAD3A, ACTN4, ME2, MRPS7, MARS1, VPS35,
EIF2S3, NOB1, GNL3, RBM26, RPL27A, EEF1B2, PRMT5, HSP90AB1, EPB41L2, DNM2, SRSF5, DIS3L2, EIF4A2, RBM12, TOE1, GFPT1, CCT5, TOP1, SUPV3L1, TIA1, THUMPD1, PEG3, UGP2, MRPS28, CSTF1,
RPS6KA3, PSMD13, POLR2C, SNRPD2, RFC3, CDC5L, RTCB, PLRG1, POLD1, SRSF3, VDAC2, SLC1A5, CELF1, SNRNP200, H1-1, SLC25A24, EPB41L5, EIF2S2, ACTN3, DDB2, MPHOSPH10, DAP3, NOP53, CAPN2, GTPBP4,
CANX, NME1, RARS2, MCM3, POLR3E, PRKDC, HSDL2, RPS25, UPF1, DECR2, HNRNPL, IKBKG, PHGDH, PCBP2, HNF4A, POLRMT, NCSTN, PRKACB, RPS4Y1, HSPA9, ZNF787, NPM1, MSI2, POLD2, MYO1F,
USP39, MYO1E, PTK2B, CSNK2B, RPL24, YTHDF3, CCDC124, PTCD1, DARS1, TOX4, HNRNPD, COLGALT1, SUPT5H, ASF1B, MRPS12, KPNA2, PRPF8, UFL1, SLC1A3, SFXN3, ATP2B1, RPS9, TFPI, KLC1, SF3A2,
LSM6, NAT10, S100A10, PTRH2, DNM1, PSMC6, NARS1, CCT8, POLG2, MAPK1, TNPO1, PRKAG1, PHF3, CAT, CMYA5, IKBIP, PLIN3, GANAB, EWSR1, RBM17, RPL37, ALKBH5, ELAVL1, MRPL11, KIF5C,
RPL19, TUBB1, DBR1, DYNC1I2, QKI, DNM1L, NOC3L, CCDC88C, PDF, NUDT16, G3BP2, HSP90AA2P, RPL26L1, TUBB8, RPS26, HNRNPH3, CYRIA, ATXN2L, PTBP1, SRSF11, C19orf53, ADK, IK, HNRNPLL, HPSE,
POLG, ABCF1, G3BP1, RBM19, HDLBP, KIFC1, PPP2R2A, GH1, OLA1, POP1, HSPA1B, SF3B1, HNRNPM, RPS17, HKDC1, POLR1C, CKAP5, BCLAF1, PLAA, TFB2M, CORO7, RNH1, SOX15, RBM22, HACD3,
AKAP8, UBA1, DHRS2, NOP14, IKBKB, GTF3C1, GNA13, NCAPD3, MRPS23, TRAP1, NOMO1, ILF2, STAT3, RPS3A, DDRGK1, FAF2, MYC, GPKOW, TUBA4A, ABCD1, MSH3, EIF3A, PNPLA6, PARP1, DDOST,
RPL23A, SRP9, TRIM29, POLR1G, IGF2BP2, PLOD1, ARHGEF7, HNRNPK, RPS24, USP7, H1-5, RFC1, PRRC2A, HNRNPR, GTF2I, POLR3A, DHX9, ATP6V1B2, NRDC, GEMIN2, PDHA1, SF3A3, SH3BP1, XPO7, PPP1CB,
SMARCC1, RPL7, SRSF7, RPS14, TARS1, LSM14B, SYMPK, CPSF2, RTRAF, LUC7L3, TSLIG3A, KPNB1, KIF2A, POLR2I, JUP, RCC1, TAF15, RECQL, EMG1, ATP6V1H, TMEM214, LARP4, ATXN10, ACLY, SERPINH1,
TUFM, DNAH1, RBM4, POLR2H, ASCC3, EIF4E, GRWD1, SNRPA1, TSLIG2, RPL31, SEPTIN2, EEF1D, PIK3R1, CDC42, DDX54, TJP2, DIS3, GAPDH, EIF4G3, HLA-B, SF3B3, HSD17B8, ERI1, DDX23, RBMX,
UTP3, RPN1, DDX18, MARK3, AIMP2, CTNND1, SUN2, SURF4, OGDH, RPS21, SNRPB2, DDX3Y, EIF5B, PLEC, ESYT2, ATP1A4, LARP4B, TSR1, RPL17, PRKCD, HMGB1, CHCHD1, UBAP2L, NOL12, MRPS27,
GRK3, UBC, SF3B2, MRPS16, HTATSF1, ZFR, ALAD, TMPO, API5, ARHGAP4, DNAJA2, LDHB, LPCAT1, TRAF6, BAG6, RBM27, IQGAP1, MCM5, YWHAE, SYNCRIP, DDX21, CRYBG1, FDFT1, TNFRSF10D, VCP,
CHTF18, NCAPG, CPSF7, SNRPE, SF3B4, CNOT11, SNU13, CCT6A, DPY30, GTPBP1, AP3B1, SF1, CYFIP2, CUL4A, ATP2A2, SMARCB1, GVINP1, ARHGEF2, PSMD3, IPO7, RPA1, EIF3D, ALDH1L2, ZFP91, MRPS14,
CPSF6, TRMT1, DHX16, EIF3G, ASPH, PAIP1, CAP1, NOP56, TRMT61B, PCSK7, POLR2D, ADD1, HADHB, CAVIN1, GFAP, PCBP3, RSL1D1, MCM6, SEC24C, CCAR1, LONP1, SHMT2, LMAN2, PABPC3, EEF1E1,
ATP2A1, PECR, IGF2BP3, UHRF1, PTBP3, EIF4G1, COBLL1, LUC7L, SRPRA, AFG3L2, COPB1, POLD3, PSPC1, FMR1, AP1B1, PATZ1, DRG1, DARS2, CSTF3, MRPS18B, EIF3K, LDHA, DNAJC9, EEF1G, PRRC2C,
GFPT2, CCT2, CALD1, RPLP1, IPO5, PSMD2, MTHFD1L, C1QBP, HNRNPAB, PABPC1, NME4, H1-2, MARK2, MRPS35, ALDH2, YARS2, RNPEP, PSMD11, SRSF9, KCNAB2, RPS15, RPL10, SF3B5, PUF60, LSG1,
LARP1, RRS1, DHX15, H1-4, PDHB, LRRC47, GNAT3, RPL5, MRPS11, GTF2E2, SUB1, NDUFS1, EIF3C, PRPF19, NME2, SRP14, AP2B1, IPO8, RPS4Y2, CPT1A, ACOT9, RNMT, RUVBL1, LIN28B, IPO9,
CAPZA1, AHNAK, ANXA2, RPL21, MRPL16, NOC4L, ATP5F1D, RPS3, IDH2, GART, PPIG, HNRNPUL1, U2AF2, BCAS2, MPO, THRAP3, KIF5A, NUCLEOLIN, EXOSC6, PGD, SEC63, HNRNPA1, HNRNPA2B1, FXR1, LSM7,
H1-3, M6PR, SAFB2, SGPL1, TARDBP, LRRC59, SF3A1, SCAF11, KIF5B, COPB2, SNRPC, H3-3A, ITGB2, CNP, WNK1, COPE, LSM14A, YTHDF2, DKC1, TP53, H1-0, A1CF, THBS1, NPLOC4, PFKL,
ATP2A3, SRSF4, SNRPD3, SLC25A12, RPL26, PLOD2, IDH1, RAMAC, RBM10, LYZ, DDX47, TUBB4A, RANBP2, CCDC59, PIP4K2A, XRN2, MSH2, PNO1, ATP5PB, XRCC5, CRYZ, CNOT10, TPP1, USP15, EIF3I,
IARS1, HEXIM1, ILKAP, EIF2S1, CPSF3, HSP90AB4P, NOP16, DDX46, HARS2, FBL, TRMT112, HAT1, GRSF1, ELMO2, NELFB, SCYL1, BZW2, RPL3, GRK2, ERH, FN1, AARS1, DLST, GNAS, ESYT1,
RRP12, TECR, RBM39, DDX17, MPG, TRIM28, SRSF6, MARCKS, RPP30, TDRD5, BPIFC, MAP4, RPL35, CSE1L, IMMT, SEPTIN9, MRPS34, RBM3, TSN, ZWILCH, SMU1, PRPF4, PUS7L, CAVIN3, ATL3,
RRM1, TRA2A, OTULINL, POLR2A, MYBBP1A, DECR1, ATIC, AIMP1, RPL15, DHCR7, KHDRBS1, H1-10, FUBP3, UQCRC2, SNRPD1, CYFIP1, GTF2B, TXN, RPLP0, RPL6, VASN, YWHAQ, GTPBP10, GUF1, BABAM2,
CHD3, CUL3, RPL4, EFTUD2, MRPL9, ANKRD30B, CIRBP, BUB3, RPL32, PFKP, LCP1, LSM2, POLR1A, NXF1, SNRPA, EXOSC7, PSMD1, NSF, XPOT, IMPDH2, MOGS, EIF3M, PDCD6IP, HSD17B4, MCC,
DHX38

Link: http://www.ncbi.nlm.nih.gov/gene/7812
